# GO0005044 scavenger receptor activity

Organism: Mus musculus
Source: miEAA, miRWalk GO mature

microRNAs (6):
- mmu-miR-7b-5p
- mmu-miR-17-5p
- mmu-miR-30e-5p
- mmu-miR-340-5p
- mmu-miR-223-3p
- mmu-miR-301b-3p
